Organism: Schizosaccharomyces pombe
Source: Gene Ontology annotations
Aspect: biological process
Evidence codes: EXP inferred from experiment; IBA biological aspect of ancestor; IEA electronic annotation; IGI genetic interaction; IMP mutant phenotype; ISO sequence orthology; ISS sequence or structural similarity; NAS non-traceable author statement

Genes annotated directly (11):
- rpl44 (ribosomal L28e protein family domain-containing protein): involved in, ISS
- rpl1201 (60S ribosomal protein uL11): involved in, ISO; IEA
- rpl502 (60S ribosomal protein L5): involved in, IMP PMID:38295128
- rps802 (40S ribosomal protein eS8): involved in, IMP PMID:38295128; IBA
- srs1 (serine--tRNA (Ser) ligase Srs1): involved in, ISS; IBA
- trm7 (tRNA 2'-O-ribose methyltransferase): involved in, ISS; IEA
- rpl1202 (60S ribosomal protein uL11): involved in, ISO; IEA
- dom34: involved in, IEA
- tef3: involved in, IGI with UniProtKB:P16521 PMID:29300771
- vrs1 (valine--tRNA (Val) ligase Vrs1/Vas1): involved in, EXP PMID:20106903
- rps23 (40S ribosomal protein uS12): involved in, IMP PMID:38295128

Genes annotated directly: involved in, ISO (95):
dtd1, hrs1, rpl1001, rpl1002, rpl101, rpl102, rpl1101, rpl1102, rpl13, rpl14, rpl1601, rpl1602, rpl1603, rpl1901, rpl1902, rpl2101, rpl2102, rpl2301, rpl2302, rpl2501, rpl2502, rpl2701, rpl2702, rpl2801, rpl2802,
rpl3001, rpl3002, rpl301, rpl302, rpl3201, rpl3202, rpl3401, rpl3402, rpl35, rpl3702, rpl3703, rpl401, rpl402, rpl4101, rpl4102, rpl4301, rpl4302, rpl501, rpl702, rpl8, rps1001, rps1002, rps101, rps102, rps1101,
rps1102, rps1201, rps1202, rps13, rps1401, rps1402, rps1501, rps1502, rps1601, rps1602, rps1801, rps1802, rps1901, rps1902, rps2, rps20, rps2201, rps2202, rps2302, rps2501, rps2502, rps2601, rps2602, rps27, rps2801,
rps2802, rps3, rps3001, rps3002, rps401, rps402, rps403, rps5, rps502, rps601, rps602, rps7, rps901, rps902, slr1, tma19, ubi1, ubi2, ubi3, ubi5

Genes annotated directly: involved in, IBA (43):
rpl2002 rpl902 rpl802 rpl1702 rpl22 rps2402 rpl35A02 rpl3601 rpl15 tae1 rpl901 rpl3802 rpl1701 rpl26 SPOM_SPAC9.07C rpl2402 rpp101 rpl35A01 rpl3801 mep33 rps801 rpl31 rpl6 rpl39 rpl29
rpl803 rps001 rpl1801 rpp0 rpl1502 rps21 rpp103 rpl1802 rpl2001 gtp1 rpl3602 rpp102 rpl801 rps002 rps2401 rpl42 rpl2401 rps29

Genes annotated directly: involved in, NAS (16):
- drs1 (aspartate--tRNA (Asp) ligase Drs1)
- frs1 (phenylalanine--tRNA (Phe) ligase beta subunit Frs1)
- frs2 (phenylalanine--tRNA (Phe) ligase alpha subunit Frs2)
- grs1 (glycine--tRNA (Gly) ligase Grs1)
- gus1 (glutamate-tRNA ligase)
- irs1 (isoleucine--tRNA(Ile) ligase Irs1)
- krs1 (lysine--tRNA (Lys) ligase Krs1)
- lrs1 (leucine--tRNA (Leu) ligase Lrs1)
- mrs1 (arginine--tRNA (Arg) ligase Rrs1/Mrs1)
- nrs1 (asparagine--tRNA (Asn) ligase Nrs1)
- prs1 (proline--tRNA (Pro) ligase Prs1)
- rar1 (methionine--tRNA (Met) ligase Rar1)
- SPOM_SPAC29E6.06C (cysteine--tRNA(Cys) ligase Crs1)
- trs1 (threonine--tRNA (Thr) ligase Trs1)
- wrs1 (tryptophan-tRNA ligase Wrs1)
- yrs1 (tyrosine--tRNA (Tyr) ligase Yrs1)

Further genes annotated to more specific terms (75):
- tma20 (RNA-binding protein Tma20)
- eif21
- tif308
- rli1 (Fe-sulfur ATPase Rli1)
- sum3
- tef103
- sui1
- zuo1 (zuotin)
- rqc2 (ribosome quality control complex subunit Rqc2)
- gcn3
- rpp203 (ribosomal protein P2)
- sup35
- tif302
- tif303
- SPOM_SPCC825.01 (ATP-binding cassette protein)
- tif51
- tif212
- SPOM_SPBC18H10.09 (zf-CHY type zinc finger protein)
- uri1 (prefoldin-like protein)
- tif222
- tif213
- jmj1 (histone demethylase Jmj1)
- tif224
- hbs1
- SPOM_SPCC1183.02 (glutathione S-transferase)
- tif512
- eft201
- tif301
- tef101
- tef5
- efm3 (methyltransferase)
- SPOM_SPAC2F3.16 (ubiquitin-protein ligase E3)
- tif313
- tif310
- asc1 (methionyl and glutamyl-tRNA synthetase cofactor)
- tif223
- gcn20 (AAA family ATPase Gcn20)
- rkr1 (ubiquitin-protein ligase E3)
- SPBC460.02c
- SPOM_SPAC29A4.02C
- tma22
- tif211
- tif471
- rps1702 (40S ribosomal protein eS17)
- tif5
- rpp201 (ribosomal protein P2)
- dhx29 (ATP-dependent RNA/DNA helicase)
- efm6 (methyltransferase)
- rqc1 (protein Rqc1)
- sum1
- sce3
- tif45
- tif225
- rps1701 (40S ribosomal protein eS17)
- int6
- tif1102
- tif306
- hel2 (ubiquitin-protein ligase E3)
- tif11
- eft202
- rpp202 (ribosomal protein P2)
- rqt2 (ATP-dependent RNA helicase)
- mtq2 (eRF1 methyltransferase Mtq2)
- tef102
- erf1
- pth2 (aminoacyl-tRNA hydrolase)
- tif307
- moe1
- cpc2 (40S ribosomal protein RACK1)
- tif52
- rqt4 (transcription coactivator Rqt4)
- rqt3 (CUE domain-containing protein Cue3)
- tif1
- SPOM_SPBC15D4.13C (ASCC1 family protein)
- tif452

GO term: cytoplasmic translation
The chemical reactions and pathways resulting in the formation of a protein in the cytoplasm. This is a ribosome-mediated process in which the information in messenger RNA (mRNA) is used to specify the sequence of amino acids in the protein.
Identifier: GO:0002181
Parent terms: is a translation
Child terms with annotated genes: cytoplasmic translational elongation (44); cytoplasmic translational initiation (38); cytoplasmic translational termination (8)
